congenital nonspherocytic hemolytic anemia 7
Homo sapiens, Rat Genome Database disease ontology annotations

An amino acid metabolic disorder and a congenital nonspherocytic hemolytic anemia that is characterized by decreased levels of cellular glutathione and gamma-glutamylcysteine and hemolytic anemia that has material basis in homozygous or compound heterozygous mutation in the GCLC gene on chromosome 6p12.1.

Identifier: DOID:0111681
Synonyms: CNSHA7; gamma-glutamylcysteine synthetase deficiency; glutamate-cysteine ligase deficiency; hemolytic anemia due to gamma-glutamylcysteine synthetase deficiency
Parent terms: is a autosomal recessive disease; is a congenital nonspherocytic hemolytic anemia; is a amino acid metabolic disorder
Evidence codes: EXP inferred from experiment; IAGP association of genotype and phenotype

Genes annotated directly (1):
- GCLC (glutamate-cysteine ligase catalytic subunit): EXP from CTD; IAGP from ClinVar; IAGP from ClinVar PMID:25741868 | susceptibility, IAGP from OMIM
